# UGGUGGA

Organism: Mus musculus
Source: miEAA, miRBase Seed family mature

microRNAs (1):
- mmu-miR-6934-5p
